# BIOCARTA_SODD_PATHWAY

Organism: Homo sapiens
Source: MSigDB 2026.2.Hs, BioCarta pathways

SODD/TNFR1 Signaling Pathway. The tumor necrosis factor (TNF) receptor superfamily contains several members with homologous cytoplasmic domains known as death domains (DD). The intracellular DD are important in initiating apoptosis and other signaling pathways following ligand binding by the receptors.1 In the absence of ligand, DD-containing receptors are maintained in an inactive state. TNF RI contains a cytoplasmic DD required for signaling pathways associated with apoptosis and NF-kB activation.2,3 Jiang et al.4 identified a widely expressed 60 kDa protein, named SODD (silencer of death domains), associated with the DD of TNF RI and DR3. Overexpression of SODD suppresses TNF-induced cell death and NF-kB activation demonstrating its role as a negative regulatory protein for these signaling pathways. TNF-induced receptor trimerization aggregates the DD of TNF RI and recruits the adapter protein TRADD.3,5 This in turn promotes the recruitment of the DD-containing cytoplasmic proteins FADD, TRAF2 and RIP to form an active TNF RI signaling complex (Figure 1A).6-9 In contrast, SODD acts as a silencer of TNF RI signaling and does not interact with TRADD, FADD, or RIP (Figure 1B).4 It is associated with the DD of TNF RI and maintains TNF RI in an inactive, monomeric state. TNF-induced aggregation of TNF RI promotes the disruption of the SODD-TNF RI complex. SODD does not interact with the DD of other TNF receptor superfamily members such as Fas, DR4, DR5, or TNF RII. SODD association with TNF RI may represent a general model for the prevention of spontaneous TNF signaling by other DD-containing receptors.

Members (10):
BIRC3 CASP8 TRAF2 TNFRSF1A FADD TRADD BAG4 TNFRSF1B RIPK1 TNF
